Organism: Homo sapiens
Source: Human Phenotype Ontology gene annotations

Genes with this phenotype in their diseases (1):
- SLC52A3 (solute carrier family 52 member 3): Brown-Vialetto-van Laere syndrome 1 (OMIM:211530)

Phenotype: Cranial nerve motor loss
Identifier: HP:0007097
Parent terms: is a Abnormal cranial nerve morphology
